sphingomyelin metabolic process
Danio rerio, Gene Ontology annotations

The chemical reactions and pathways involving sphingomyelin, N-acyl-4-sphingenyl-1-O-phosphorylcholine, any of a class of phospholipids in which the amino group of sphingosine is in amide linkage with one of several fatty acids, while the terminal hydroxyl group of sphingosine is esterified to phosphorylcholine.

Identifier: GO:0006684
Synonyms: sphingomyelin metabolism
Parent terms: is a phospholipid metabolic process; is a sphingolipid metabolic process
Child terms with annotated genes: sphingomyelin catabolic process (5); sphingomyelin biosynthetic process (2)
Aspect: biological process
Evidence codes: IBA biological aspect of ancestor; IMP mutant phenotype

Genes annotated directly (3):
- smpd5 (sphingomyelin phosphodiesterase 5): involved in, IBA
- smpd2a (sphingomyelin phosphodiesterase 2a): acts upstream of or within, IMP PMID:18678863 | involved in, IBA
- smpd2b (sphingomyelin phosphodiesterase 2b): involved in, IBA

Further genes annotated to more specific terms (6):
sgms2a, smpd4, smpdl3a, smpd1, smpdl3b, kdsr
